Organism: Homo sapiens
Source: ChEA3 tissue library, adipose
Content: genes co-expressed with the factor in samples of this tissue

Co-expressed genes (300):
DNAAF10, COQ7, MROH8, RAG1, SNHG33, SRRD, TMC1, ZNF77, DNAJB5P1, RP11-490H24.5, RP11-134E15.2, GLRX3P2, TOX4P1, RP11-288G3.3, ENPP7P9, ABHD17AP4, RP11-608O8.2, RP11-411B6.6, RP5-837J1.1, SHLD2P2, AC012512.1, WFDC11, CTC-329H14.1, KRT8P15, TTC13,
CALM2P2, MOV10L1, RSU1P1, RP11-889L3.1, CTSV, SPATA31C1, NXF3, RP11-212P7.1, KCTD6, OTOGL, ZNF14, UBE2HP1, GRK4, GPATCH11, AC004980.7, TCAP, CATSPERH, DUSP28, RBBP4P1, GCNT2, TSSK6, RP11-468E2.2, SP6, ZNF234, BLOC1S5,
MANSC1, PARP11, ESYT3, NLRP12, RWDD2A, SUPT16HP1, ZNF438, UBE2Q2P16, BCS1L, R3HCC1L, RAC1P2, C2orf42, MED23, ZNF689, ZNF551, CTD-3092A11.1, RALGPS1, LSM5, ZNF432, EPHA1, FAM199X, C2orf68, FAM229B, BSN, FZD3,
NEU3, PM20D2, ACTR5, CST7, STAMBP, PDZK1IP1, ZNF585A, SLC35D4, TLR3, WDR35, TMC2, TERF1, TMEM216, ZNF202, SOS2, POLB, AMIGO1, ZNF653, NPIPA7, DDI2, CGAS, RP11-69H7.2, HEMGN, SPDYE6, CDKN2AIP,
TRAPPC8, FAM86B3P, FNTB, CHD7, SANBR, ANKRD42, RINT1, ZNF324, ZNF28, MITD1, SYT2, CLK3, UIMC1, FKBP9P1, MUTYH, TBC1D20, GTF2H5, NSUN4, PCDH19, ZNF252P, BRD7, FLVCR1, ARHGAP18, NEDD4L, ZNF813,
TAF11, MRRF, PALM2AKAP2, TINF2, TMEM130, DNM1P46, SPAG17, PHAF1, STXBP3, PLA2G4E, ZNF654, NBPF12, TBC1D31, HOXA3, ZNF507, DGCR5, GUSBP1, MRPL3, FAM220A, ZNF226, VTI1A, CCDC146, ZNF845, TXNDC16, DTX1,
ATP7A, GPN2, HSD3BP5, RP11-226E21.4, NR3C2, GALNT11, PLA2G12A, GID4, RP11-111M22.2, MRS2, ATL2, L3MBTL3, IHO1, MID1, MMGT1, HES4, ZNF721, DNAJB12, ARHGAP11B, RAD51D, APOOL, AP3S2, TRAPPC2, CCN3, TLR4,
IP6K1, ITGA2B, PAQR5, RBSN, RBMXL1, UTP14A, PHF6, ACTR8, TRPC1, ACER3, NDC80, VRK2, CRTC3, ATP11B, FTH1P2, PLCL2, DNAJB6, EHHADH, SLC7A4, GLUD2, TBC1D24, CEP295, ZNF248, COPS2, GPALPP1,
CNDP1, SMIM10L1, NAA35, ARSK, LAT, F11R, RMND5B, HLTF, SIRPB2, HOXB4, TIMM10B, FAM47E-STBD1, ICE2, CDC73, ALDH9A1, SLC9B2, BYSL, ANKRD44, STK3, SCHIP1, CSPG4P12, ZNF8, VPS37C, PIK3R4, MLH1,
AOC4P, SLC10A5, ZNF788P, ABHD11, TTC4, VPS41, EARS2, EXOC2, ZNF528, PPM1B, MRPS31P5, RFX7, CNTRL, SH3GLB1, RBMS2, CRLF3, CPOX, SNAPC3, INTS6L, CAPN7, MNAT1, DNAJC18, ZXDC, SLC49A4, MACO1,
VPS54, SLITRK2, CUL3, UTP3, ZBTB25, HOXD8, NT5C3A, RPS6KA6, PDE8A, ETFDH, DISC1, AGGF1, TSPAN6, PHKB, MRPL21, SUDS3, PDP2, HSPA4L, COPG2, USP15, AKIP1, FER, H2AC25, HPGD, COPS5,
SORT1, NMRK1, RANBP10, GPAM, NHSL1, CMAS, RNF125, DGLUCY, LRIG2, ZFP28, ZNF740, DLG1, RSPO3, DIMT1, HILPDA, FGD6, TMEM273, MGAT3, RFLNB, LIMD1, NBAS, CCDC93, PDS5B, LMBR1, ST8SIA1

Transcription factor: ZNF391 (zinc finger protein 391)
